thyroid cancer
Mus musculus, miEAA, MNDR mature

microRNAs (2):
- mmu-miR-146a-5p
- mmu-miR-27a-3p
